KIAA1614
Homo sapiens, miEAA, miRTarBase mature

microRNAs (39):
hsa-miR-6860, hsa-miR-1295b-3p, hsa-miR-608, hsa-miR-5571-5p, hsa-miR-4426, hsa-miR-8063, hsa-miR-4284, hsa-miR-4662b, hsa-miR-6890-3p, hsa-miR-498-5p, hsa-miR-4772-3p, hsa-miR-6758-3p, hsa-miR-3187-5p, hsa-miR-4698, hsa-miR-6089, hsa-miR-576-5p, hsa-miR-4787-3p, hsa-miR-4735-5p, hsa-miR-1827, hsa-miR-4651, hsa-miR-4279, hsa-miR-4638-5p, hsa-miR-1298-5p, hsa-miR-1304-3p, hsa-miR-1976,
hsa-miR-4775, hsa-miR-4304, hsa-miR-6741-3p, hsa-miR-32-3p, hsa-miR-1199-3p, hsa-miR-1247-3p, hsa-miR-590-3p, hsa-miR-6721-5p, hsa-miR-612, hsa-miR-1307-3p, hsa-miR-2467-3p, hsa-miR-1285-3p, hsa-miR-5189-5p, hsa-miR-4647
